tRNA pseudouridine(13) synthase activity
Schizosaccharomyces pombe, Gene Ontology annotations

Catalysis of the reaction: uridine(13) in tRNA = pseudouridine(13) in tRNA.

Identifier: GO:0160150
Parent terms: is a tRNA pseudouridine synthase activity
Aspect: molecular function
Evidence codes: EXP inferred from experiment; IEA electronic annotation; ISS sequence or structural similarity

Genes annotated directly (1):
- pus7 (pseudouridine synthase): enables, EXP PMID:40829803; IEA; ISS
